Organism: Homo sapiens
Source: Enrichr library Rare Diseases AutoRIF ARCHS4 Predictions
Set type: genes associated with a disease
Resource: https://amp.pharm.mssm.edu/geneshot/

Genes (200):
ABCA7, ADAM8, ADCY7, ADGRE5, ADORA2A, AKNA, ALOX5, AOAH, AP5B1, APBB1IP, APOBR, ARAP1, ARHGAP25, ARHGAP27, ARHGAP30, ARHGAP4, ARHGAP45, ARHGEF1, ARHGEF2, ARID5A, ARRB2, ATP2A3, BCL3, CARD11, CARMIL2,
CCDC88B, CCR5, CD37, CD4, CD48, CD53, CDC42SE1, CORO1A, CORO7, CRTC2, CSF2RB, CSK, CTSS, CYBA, CYTH1, CYTH4, DENND1C, DENND4B, DHX58, DOCK2, DOCK8, DOK3, EFHD2, EHBP1L1, EHD1,
ELF4, ELL, EML3, ETS1, FBRS, FCGR2B, FERMT3, FGR, FMNL1, FNBP1, GAK, GBP2, GMIP, GNAI2, GPR132, GPSM3, GRK2, GRK6, GRN, HCK, HCLS1, HELZ2, HLA-A, HLA-B, HLA-DRB1,
HLA-E, IKZF1, IL10RA, IL16, IL4R, IRF1, IRF5, IRF7, IRF9, ISG20, ITGAX, JAK3, KLF13, LAPTM5, LCP1, LCP2, LGALS9, LILRB1, LILRB2, LILRB3, LITAF, LRCH4, LSP1, LYN, MAN2B1,
MAP4K1, MAPKAPK2, MGAT1, MOB3A, MX2, MYO1G, MYO9B, NADK, NBEAL2, NCF1, NCF1B, NCF1C, NCF2, NCKAP1L, NFKB1, NFKB2, NFKBIE, NINJ1, NLRC5, NOD2, OAS2, OGFR, OSCAR, PARP10, PARP12,
PARP14, PARVG, PIK3AP1, PIK3CD, PIK3R5, PILRA, PIM3, PLCB2, PLEKHO1, PLEKHO2, PPM1M, PPP1R18, PPP6R1, PRKCD, PSD4, PTK2B, PTPN6, PTPRC, RAC2, RAPGEF1, RASAL3, RASSF5, RELB, RELT, RFTN1,
RHOG, RIN3, RNF19B, RPS6KA1, RUNX3, SASH3, SBNO2, SEPTIN9, SH3BP1, SHKBP1, SIPA1, SLC15A3, SMAP2, SPI1, SQOR, STAT5A, STAT6, STK40, STX11, STXBP2, SUN2, TAP1, TCIRG1, TEP1, TFEB,
TGFB1, THEMIS2, TICAM1, TLR2, TMC6, TMC8, TNFAIP2, TNFRSF14, TNFRSF1B, TNIP1, TRAF1, TRAPPC10, TRIM22, TRIM25, TYK2, TYMP, UBALD2, UNC13D, UNC93B1, VASP, VAV1, WAS, WDFY4, WIPF1, ZC3H12A

Gene set: Hodgkin lymphoma
